Organism: Homo sapiens
Source: ChEA3 tissue library, circulatory
Content: genes co-expressed with the factor in samples of this tissue

Co-expressed genes (300):
AC073055.2, PCDHA5, ABC7-42418200C9.1, RP11-492D6.3, TBX6, CRB1, LLNLF-187D8.1, AC004386.4, GGT6, CIROZ, OR51E2, SLC7A9, GCM1, RP11-154D6.2, STK31, NEK8, RP1-296G17.3, CRIPTO3, MIXL1, LYPD4, PNPLA1, LIN52, RP11-480I12.9, GJD2, METTL2A,
PLAG1, RP5-928E24.4, ZNF688, ZNF280B, HTATSF1P1, RP11-15G8.1, LRRC4C, OPRK1, AC091493.1, PPIL6, CCNB3P1, SLC17A8, SLITRK2, KB-1980E6.2, AARS1P1, ABC12-47043100G14.2, ABHD17AP7, AC003958.6, AC004062.2, AC004866.1, AC005040.3, AC005042.1, AC005176.1, AC005176.3, AC005178.1,
AC005626.3, AC005741.2, AC005777.3, AC005794.1, AC006070.12, AC006133.7, AC006328.1, AC006328.9, AC006335.10, AC006390.4, AC006499.9, AC007115.3, AC007322.1, AC007322.3, AC007322.5, AC007742.3, AC007967.2, AC007967.4, AC008622.1, AC008641.1, AC008984.7, AC009161.1, LINC03052, AC009237.6, AC009477.7,
AC009480.4, AC009491.1, AC009892.2, AC009947.5, AC009969.1, AC010086.5, AC010141.1, AC010141.6, AC010141.8, AC010154.2, AC010518.2, AC010518.3, AC011233.2, AC011380.1, AC012005.2, AC012075.1, AC012363.1, AC013410.2, AC013442.1, AC015818.6, AC016734.1, AC018696.4, AC018880.1, AC018902.1, AC019185.3,
AC022210.1, AC023274.4, AC023274.6, AC024082.3, AC026449.1, AC027124.2, AC027124.3, AC053503.2, AC055866.1, AC062016.3, AC063956.1, AC063956.2, AC068287.1, AC069499.1, AC073130.2, AC073464.6, AC078974.2, AC087499.8, AC087651.1, AC090955.5, AC091069.1, AC091304.1, AC092170.1, AC092601.1, AC092628.3,
AC097463.2, AC097499.2, AC098784.1, AC103563.3, AC103563.6, AC104581.1, AC105009.1, AC106901.1, AC112719.1, AC114755.2, AC126407.1, AC127391.3, AC133104.2, AC136616.3, AC137675.1, AC138623.1, AC171558.2, ADAM20P3, AF196972.10, AF228730.5, AF238380.8, AGPAT5P1, AL031601.4, AL049872.1, AL135842.1,
AL138751.1, AL158839.1, AL162426.1, AL356135.1, AL591704.7, AL645922.1, AP000244.11, AP000350.8, AP000567.27, AP000648.3, AP000705.6, AP000859.4, AP001506.1, AP001888.1, AP006294.2, AP1B1P2, APOOP3, ARAFP1, ARAFP2, ARAFP3, ARL2BPP7, ARL2BPP8, ARL5AP1, ATP5MC1P8, ATP6V0E1P4,
B3GNT2P1, BCRP9, BNIP3P31, BOD1P2, BOLA3P1, BPY2DP, BRD9P1, BRK1P2, BRWD1P1, BRWD1P2, BTBD7P2, BTG4P1, BUB1P1, C1QL1P1, CDRT15P5, C2orf69P4, CALML5, CDY12P, CDY13P, CDY14P, CDY15P, CDY17P, CDY19P, CDY1B, CDY23P,
CDY2B, CDY5P, CDY8P, CDY9P, CEND1P1, CFTRP3, CH17-132F21.4, CH17-184J24.2, CH17-184J24.3, CH17-184J24.4, CH17-184J24.5, CH17-212P11.6, CH17-212P11.8, CH17-220P3.1, CH17-220P3.2, CH17-220P3.3, CH17-223I5.1, CH17-223I5.10, CH17-223I5.7, CH17-333M13.2, CH17-60O17.6, CHEK2P3, CHEK2P4, CLUHP2, COX6CP8,
CR753845.1, CR759815.1, CR847794.1, CRIP1P1, CRYGEP, CRYGGP, CST11, CST9LP2, CSTP1, CT45A8, CT45A9, CT476828.1, CT476828.10, CT476828.11, CT476828.12, CT476828.13, CT476828.14, CT476828.15, CT476828.16, CT476828.17, CT476828.18, CT476828.19, CT476828.2, CT476828.22, CT476828.23,
CT476828.24, CT476828.25, CT476828.3, CT476828.4, CT476828.6, CT476828.7, CT476828.8, CT476828.9, CT47A1, CT47A10, CT47A2, CT47A3, CT47A4, CT47A5, CT47A6, CT47A7, CT47A8, CT47A9, CTA-21C21.1, CTA-415G2.2, CTB-47B8.4, CTB-60E11.12, CTB-83J4.3, CTC-233O10.1, CTC-258N23.3,
CTC-281M20.3, CTC-394G3.1, CTC-457E21.4, CTC-457E21.7, CTC-550B14.10, CTC-575C13.3, CTC-661I16.2, CTD-2008P7.7, CTD-2031P19.4, CTD-2054H24.1, CTD-2057D4.2, CTD-2132H18.3, CTD-2132H18.5, CTD-2151A2.2, CTD-2151A2.3, CTD-2151L9.2, CTD-2194M22.1, CTD-2197M16.1, CTD-2267G17.2, CTD-2302A16.2, CTD-2331H12.9, CTD-2335L22.6, CTD-2356P16.6, CTD-2358C21.2, CTD-2533K21.1

Transcription factor: DLX6 (distal-less homeobox 6)
